Organism: Homo sapiens
Source: ChEA3 tissue library, ovary
Content: genes co-expressed with the factor in samples of this tissue

Co-expressed genes (300):
BAGE5, PAX9, DLX1, TBX2, TWIST1, SIX1, SHC1, RP11-578F21.10, RP11-666A1.4, STARD4, DLX2, RP11-746M1.2, RBM17P4, RP11-206L10.17, TEX15, CH17-248H7.2, CALML6, MSX2P1, AC136616.1, RP11-1252D15.1, SYPL2, CTC-338M12.13, ARMC9, MRPS36P2, AC055876.1,
RP11-746P2.5, UBE2Q2P11, SOX8, LTK, DPPA3P3, SOCS2, HGF, RNASEH1P1, SEPTIN14P8, ID3, MREGP1, NAP1L3, ARF4P4, AC018696.1, SGCZ, ITPKA, EPOP, CTA-714B7.4, AC104451.2, PWWP2AP1, FERMT2, RP11-589M4.4, LA16C-2F2.5, RP11-671M22.4, RP11-756P10.1,
CH17-232I21.1, RP11-348H3.4, RIPPLY2, EVA1B, DPYSL4, TRBV26OR9-2, TBX10, HES6, SLC6A10P, RPS26P34, SATB1, CRACR2B, RP11-485O14.1, PGPEP1L, NCAM2, RP13-766D20.1, RBPMS2, RP11-404K5.1, EME2, RP11-12A20.12, RP11-368M16.9, MED15P4, CBARP, RP11-326C3.16, MEIOB,
DUX4L37, RP11-340E6.1, MAB21L2, NR2F1, CDC50B, ISL2, PLPP7, PWP2, FAM156A, DIRAS1, METAP1D, RSAD1, SAPCD2, CALHM4, RDH10, RP11-323I15.3, ZNRF2P1, AC016629.7, LHX8, KCNQ2, MAP3K14, BANF1P2, RP11-263C16.2, TUBG2, RP11-776K3.1,
LONRF2P2, TIMP1, PRSS51, RP11-17M15.2, FBP2, EFR3B, ZDHHC20P1, NEK2P4, RP11-460E7.8, NF1P8, AC009477.7, JAM3, RP11-746P2.3, BRD2, STK40, RP11-777B9.4, ANO3, TTLL3, RPL12P42, SPRY2, NRGN, GATA2, RP11-669B18.1, ATP8B2, TMEM89,
RP11-927P21.4, PNKP, CIMAP1D, DDX43P3, ESPNL, GNG8, RPL23AP84, NES, CPT1C, LENG8, AL355480.4, DUX4L50, RP11-763B22.11, EMP1, IGF2BP1, RP11-274E7.2, CYP3A52P, GJA1, ROCK1, FGD1, ISYNA1, AC010525.5, SRSF2, RTN4, HTR1F,
CCNL2, RP11-12A20.13, RP11-1134I14.4, AC006026.9, RP11-1112G13.3, CTD-2160D9.1, DUS1L, APLP1, ZCCHC3, ZBTB5, SRRT, ROBO1, ANKRD34A, PCOLCE, LL0XNC01-240C2.1, CBX6, PPP1R9B, LA16C-306E5.2, LTBP4, FAM27B, VPS26B, ADAM11, SCML2, HMG20B, DKKL1,
CTD-2126E3.5, CDC42EP5, WDR55, FUS, RP11-91K8.2, AC243734.1, RP11-475I24.9, RNF207, DDX39B, PGBDF, PLPPR3, RP11-348H3.5, CTD-2021A8.3, RPS26P4, UQCRFS1P3, PBX3, CXADRP3, SSBP4, LRWD1, RSL24D1P3, KB-1125A3.10, MAT2A, SLC41A1, RP11-649E7.8, HNRNPA1P31,
ZNF598, COX7BP1, UBTF, CCDC8, STUB1, FHL3, RPS21P1, CHD1L, RP11-22B23.2, PFN4, KREMEN2, CTD-2021A8.2, IGLV5-52, RP11-632K20.8, RP11-405L18.4, CECR2, C17orf100, ARPC4-TTLL3, AL355480.1, PHACTR2P1, KRTAP7-1, ZNF263, RP11-752G15.4, H2AX, PREB,
RP11-834C11.12, RP11-49K24.5, NLGN2, RP11-815J4.7, RING1, HNRNPA0, PABPC1L, PDIA3P2, TMEM259, RP11-34P13.15, RP11-390G14.1, RP11-110I1.5, RP11-490D19.8, AC004383.3, CTC-260E6.2, PFN1P4, LBX1, DOT1L, FOXN4, MSRB3, PTH2, CDRT15, STXBP1, AC069282.6, DUSP7,
GOLGA8A, MS4A4E, TRIM9, GLI1, LUC7L3, BLOC1S4, CCDC74A, RP11-80H5.5, PRKACA, RP11-494O16.3, PTMS, LLNLF-191C12.1, GIT1, FOXL2, DGCR8, CDAN1, TP53I3, PTCH1, KLHL17, AGGF1P1, FKBP10, DHX30, RP11-1042B17.2, GAS2L1, ACAP3,
DELE1, CHTF18, BAHCC1, FOXO1B, FAAP100, PYGO2, DLG4, MAST2, CTA-246H3.11, CICP12, RP11-29H23.7, ADGRB2, PTBP1, VCL, LUC7L, RP11-157L3.10, AL589743.1, FASN, RP11-274B21.4, MAPK12, TTYH2, TBCD, BAIAP2, SCARF2, CDK2AP2P3

Transcription factor: TBX1 (T-box transcription factor 1)
